Set: PMC3102668-pone.0019774.s020.xls-LR Vs LT Ten Stages-Down-Human Gene
Species: Homo sapiens
Database: Enrichr library Rummagene signatures
Study: PMC3102668
Set type: gene sets mined from supplementary tables of open-access papers
Resource: https://rummagene.com/

Labelled down (38):
ABI1 AKR1B1 ARRB1 CACNA2D1 CALCOCO1 CCPG1 CMPK1 CPSF3 CUL1 ECHDC2 FIS1 GPD1L HACL1 HSD11B1 HSPH1 ING4 IPCEF1 LIN54 LSG1 M6PR MAP3K20 MCTS1 MRPS11 P4HA1 PPHLN1
PSMD7 PTGES3 RNF10 SETD7 SNRPF SON STRAP STX7 TFRC TRIP12 TSPAN7 TXNRD1 VLDLR
